GO term: equatorial microtubule organizing center
Species: Candida albicans SC5314
Database: Gene Ontology annotations
Description: A microtubule organizing center formed by a band of gamma-tubulin that is recruited to a circumferential band of F-actin at the midpoint of a cell and which nucleates microtubules from the cell division site at the end of mitosis.
Identifier: GO:0000923
Synonyms: EMTOC; equatorial microtubule organising centre
Parent terms: is a microtubule organizing center; part of cell division site
Aspect: cellular component
Evidence codes: IEA electronic annotation

Genes annotated directly (3):
- SPC98 (Spc98p): located in, IEA
- SPC97: located in, IEA
- TUB4 (gamma-tubulin): located in, IEA
